NEK10 (NIMA related kinase 10)
Homo sapiens, KEA3, PhosD.All library

Content: substrates predicted by PhosD

Predicted substrates (25):
- CTTN (cortactin)
- TRIP10 (thyroid hormone receptor interactor 10)
- SRC (SRC proto-oncogene, non-receptor tyrosine kinase)
- PLCG1 (phospholipase C gamma 1)
- WASL (WASP like actin nucleation promoting factor)
- BIN1 (bridging integrator 1)
- KCNIP2 (potassium voltage-gated channel interacting protein 2)
- CRK (CRK proto-oncogene, adaptor protein)
- PACSIN3 (protein kinase C and casein kinase substrate in neurons 3)
- ITSN1 (intersectin 1)
- ASAP1 (ArfGAP with SH3 domain, ankyrin repeat and PH domain 1)
- ZDHHC17 (zDHHC palmitoyltransferase 17)
- PIK3R1 (phosphoinositide-3-kinase regulatory subunit 1)
- SH3KBP1 (SH3 domain containing kinase binding protein 1)
- GRB2 (growth factor receptor bound protein 2)
- KCNIP1 (potassium voltage-gated channel interacting protein 1)
- LYN (LYN proto-oncogene, Src family tyrosine kinase)
- CBLB (Cbl proto-oncogene B)
- WAS (WASP actin nucleation promoting factor)
- ABL2 (ABL proto-oncogene 2, non-receptor tyrosine kinase)
- DNM2 (dynamin 2)
- NCK1 (NCK adaptor protein 1)
- STAT3 (signal transducer and activator of transcription 3)
- FYN (FYN proto-oncogene, Src family tyrosine kinase)
- KCNIP4 (potassium voltage-gated channel interacting protein 4)
